Relations of Homo sapiens TSC2 in MSigDB transcription factor motif sets, through Pathway Commons

TSC2 has its expression controlled by EGR1; EGR2; EGR3; ELK1; MYC [PMID 18056446].